resistance to chemicals: increased (sphing-4-enine)
Saccharomyces cerevisiae S288C, Saccharomyces Genome Database phenotype annotations

Parent terms: is a resistance to chemicals: increased

Genes whose perturbation gives this phenotype (1):
- DPL1 (sphinganine-1-phosphate aldolase DPL1): overexpression, classical genetics PMID:9334171
